GO term: hexosaminidase activity
Species: Xenopus laevis
Database: Gene Ontology annotations
Description: Catalysis of the cleavage of hexosamine or N-acetylhexosamine residues (e.g. N-acetylglucosamine) residues from gangliosides or other glycoside oligosaccharides.
Identifier: GO:0015929
Parent terms: is a hydrolase activity, hydrolyzing O-glycosyl compounds
Child terms with annotated genes: hyalurononglucosaminidase activity (8); alpha-N-acetylglucosaminidase activity (1); beta-N-acetylhexosaminidase activity (2)
Aspect: molecular function
Evidence codes: IEA electronic annotation

Genes annotated directly (3):
- hexd.L (hexosaminidase D L homeolog): enables, IEA
- oga.S (O-GlcNAcase S homeolog): enables, IEA
- oga.L (O-GlcNAcase L homeolog): enables, IEA

Further genes annotated to more specific terms (10):
cemip.L, cemip.S, cemip2.L, cemip2.S, hexb.L, hyal2.L, hyal2.S, hyal4.L, naglu.L, spam1.L
